ZKSCAN4 (zinc finger with KRAB and SCAN domains 4)
Homo sapiens, ChEA3 tissue library, muscle

Content: genes co-expressed with the factor in samples of this tissue

Co-expressed genes (300):
CNOT8, ASB7, BBS10, TMEM183A, MINPP1, ZNF184, TWIST1, RAP1GDS1, XRN2, ETAA1, TIGD2, VIPAS39, ZNF416, SLBP, DDX50, TWF1, PIGK, CD63, ADAM9, BBS7, GOPC, GDI2, HMGN4, ARL6IP1, VANGL1,
CPSF3, KYAT3, ELMOD2, ZNF222, GTF2E2, SNX6, AC084219.2, TMBIM6, LMAN2, EXOC1, SLC71A1, HSPA13, SMPD2, ARHGEF18, POT1, TM9SF2, TRUB1, LDAH, PGBD1, COPB1, VMA22, HNRNPF, C1orf74, GNS, CMTR2,
ATP6V1A, KLHL12, P4HA2, BBS12, ABHD5, WDHD1, CD109, TMED10, ZNF815P, DPY19L1, RP11-244H3.4, RPN1, SLC39A9, ARFGAP3, ATG4C, FKBPL, MANEA, GSR, GCNT1, KLHL9, TMSB10, CMTM6, RETREG2, TMX1, HPS3,
DSEL, PRKCI, TMEM123, TM9SF3, IMPACT, ENOPH1, SCRN1, PPP1R8, ZUP1, KCTD3, ADH5, ARFIP1, RAB9A, PHF5A, ZDHHC20, CPNE3, ZNF287, GLUD1, FBXO8, CDC23, COPB2, SUMF2, DNAL4, KATNA1, MORF4L2,
TMED7, HNRNPH2, CANX, RP11-598P20.3, RTCB, SLC71A2, MTA2, ERGIC3, VAMP7, GALNT5, C4orf46, TM2D2, PIGCP1, CENPW, JAGN1, MOB1A, ACTR8, MASTL, GGH, SRP54, SNX12, ZSWIM3, HTRA1, DTD1, M6PR,
PLCD1, HS2ST1, ADSS2, SLC39A1, VIM, DDOST, ESPNL, PAFAH1B2, CLP1, ACBD3, SEC22C, EDEM2, PGRMC1, TMCO1, B3GNT9, VCF1, VPS41, EIF3D, TRAPPC3, SLC39A6, RAD54B, STT3A, ZNF607, SEC23B, ARHGEF28,
MSANTD4, IMPDH2, AK5, EVC, CAPZA1, ALCAM, TTLL1, FUCA2, LRRC45, ADAM10, TMED2, TMEM50A, RRAS2, VMA21, HMMR, SAP30, TXLNA, PI4K2B, APH1B, MEAF6, GSKIP, TMEM263, ARHGAP11A, RBMX2, SACM1L,
AGBL5, SMIM3, CBFB, TCFL5, STT3B, DNAAF2, RACGAP1, ERLIN2, CPOX, SPTLC1, MTPN, ATP6V1H, YPEL4, HEXB, PLRG1, YIPF2, MGAT2, GLB1, EID1, ANXA6, TRAFD1, CCDC89, PWP1, FAF2, CALU,
NIPA2, STK17B, EXOSC9, ZNF112, PGD, EVC2, VPS4B, LAMP1, RP11-100G15.7, CBX8, CBX1, GTF2B, ZMPSTE24, SOAT1, MAP3K5, SS18, MAGT1, ADAM17, SNX14, DESI2, C5orf15, TIPRL, TMEM218, ERLEC1, TRAM1L1,
TXNDC12, MRFAP1L1, TSSK6, LRR1, SSR3, BRMS1, GLT8D1, VKORC1, DNAJC14, TOM1L1, SMARCD2, SSR2, INTS14, AIP, TLX2, NUDT5, ITGB5, CGGBP1, RBPJ, CDKN3, CSTF2, FKBP9, RP1-95L4.4, TBK1, ALG2,
KIF7, PAPSS1, MELK, C1GALT1, RMND1, KIF20B, RAB8B, JRKL, NECTIN3, SEPTIN14P12, PTGFR, APMAP, BIRC2, HPS6, CAND1, IFIT5, STAT2, RECQL, LRRC46, GANAB, COMMD8, PDIA6, BORA, SMARCAD1, TRAM1,
CDKN2A, YEATS4, SGPP1, PDIA4, NUDT11, RAP2A, SND1, TBL2, ASCC3, ARB2A, PTTG1IP, AC004381.6, AC009237.17, AC009238.7, H2BC11, CDC42, FIP1L1, PDGFC, LHFPL2, CDKN2C, SPIN1, AZI2, SERINC3, CCT8, CERS2
